# carnitine shuttle

Organism: Macaca mulatta
Source: Gene Ontology annotations
Aspect: biological process
Evidence codes: IEA electronic annotation

The transfer of acyl groups to and from acyl-CoA molecules to form O-acylcarnitine, which can exchange across the mitochondrial inner membrane with unacylated carnitine.

Genes annotated directly (3):
- SLC25A20 (solute carrier family 25 member 20): involved in, IEA
- CPT1B (carnitine palmitoyltransferase 1B): involved in, IEA
- CPT2 (carnitine palmitoyltransferase 2): involved in, IEA

Identifier: GO:0006853
Parent terms: is a long-chain fatty acid transport; is a intracellular lipid transport; is a fatty acid transmembrane transport; is a mitochondrial transmembrane transport
